Organism: Macaca mulatta
Source: Gene Ontology annotations
Aspect: biological process
Evidence codes: IEA electronic annotation

Genes annotated directly (1):
- REDIC1 (regulator of DNA class I crossover intermediates 1): involved in, IEA

GO term: positive regulation of synaptonemal complex assembly
Any process that activates or increases the frequency, rate or extent of synaptonemal complex assembly.
Identifier: GO:1905088
Synonyms: positive regulation of synaptonemal complex formation; up regulation of synaptonemal complex assembly; up regulation of synaptonemal complex formation; up-regulation of synaptonemal complex assembly; up-regulation of synaptonemal complex formation; upregulation of synaptonemal complex assembly
Parent terms: is a positive regulation of cellular component biogenesis; is a positive regulation of cell cycle process; is a regulation of synaptonemal complex assembly; is a positive regulation of reproductive process; is a positive regulation of chromosome organization
Regulates: positively regulates synaptonemal complex assembly
